Organism: Homo sapiens
Source: DisGeNET, all sources
Class: Neoplastic Process

Score below 0.1, mostly text-mined (24):
- GLI1 (GLI family zinc finger 1)
- HRAS (HRas proto-oncogene, GTPase)
- MME (membrane metalloendopeptidase)
- AKT1 (AKT serine/threonine kinase 1)
- AR (androgen receptor)
- BCL2 (BCL2 apoptosis regulator)
- BNIP3 (BCL2 interacting protein 3)
- BRAF (B-Raf proto-oncogene, serine/threonine kinase)
- CALB2 (calbindin 2)
- CD34 (CD34 molecule)
- CTNNB1 (catenin beta 1)
- CYLD (CYLD lysine 63 deubiquitinase)
- MTOR (mechanistic target of rapamycin kinase)
- HIF1A (hypoxia inducible factor 1 subunit alpha)
- PTCH1 (patched 1)
- SLC2A1 (solute carrier family 2 member 1)
- TP53 (tumor protein p53)
- LGR5 (leucine rich repeat containing G protein-coupled receptor 5)
- PHLDA1 (pleckstrin homology like domain family A member 1)
- GREM1 (gremlin 1, DAN family BMP antagonist)
- SETD2 (SET domain containing 2, histone lysine methyltransferase)
- SUFU (SUFU negative regulator of hedgehog signaling)
- EGLN1 (egl-9 family hypoxia inducible factor 1)
- LGR6 (leucine rich repeat containing G protein-coupled receptor 6)

Disease: Trichoepithelioma
UMLS: C0349658
